microRNA set: GO0043268 positive regulation of potassium ion transport
Species: Rattus norvegicus
Database: miEAA, miRWalk GO mature

microRNAs (3):
- rno-miR-150-5p
- rno-miR-290
- rno-miR-342-3p
